Organism: Homo sapiens
Source: ChEA3 tissue library, liver
Content: genes co-expressed with the factor in samples of this tissue

Co-expressed genes (300):
RNF10P1, REG1CP, IFNA14, AC112220.2, KRTAP19-7, RP11-1003J3.1, RP11-60C6.6, LARP1BP3, OR5D13, NR1H5P, RP4-667H12.4, KRTAP25-1, DEFB136, BX682235.1, DEFB125, OR5AR1, RP1-172N19.4, OR4A2P, RP11-44N12.4, RP11-758I14.2, OR5AP2, RP11-196G18.1, VN1R6P, RP1-142F18.2, RP11-55C6.1,
ZNF734P, OR4D11, RP11-296C13.1, CTA-326K9.1, TSEN2P1, OR10AK1P, RP11-1K3.1, OR10T1P, RP11-421N10.1, RRM2P4, OR9R1P, OR2B4P, CDX4, SPANXN2, RP11-571E6.1, GNPATP, MRPL42P2, RPL32P14, ARF1P1, RP6-60B16.1, ZNF92P2, CTB-161J7.2, RP4-717M23.2, RP11-68D16.2, RP1-107N3.1,
RP11-344G13.2, AC092570.3, CTD-2011G17.1, SETP16, OR7G2, RP11-536P16.4, RP11-543F8.3, TRBV8-1, OR10K1, OR5BL1P, CRYGA, ICE2P2, NMD3P2, RP11-14N4.1, ZNF479, RP11-25C15.1, RP5-1158E12.2, RP11-746P2.6, ZNF847P, RP11-10A7.1, NIFKP8, OR4F14P, DUSP12P1, MTCO2P4, RP11-185H22.1,
RP11-10F11.2, RP11-158C21.2, RP11-312B18.1, PPP1R10P1, MRPS18BP2, RP11-345K9.3, RP11-454P7.1, STATH, TRAPPC2P2, LRRC34P1, OR8A2P, RP11-29B11.5, VN1R8P, TRAV11, RP11-28O3.1, OR1N2, LYPLA1P2, KB-1562D12.3, FCRL4, THAP12P6, RP11-170L9.1, TAS2R2, RP11-530I17.2, RP11-37J13.1, RP11-38O14.5,
MRPS33P3, MRPL15P1, OR5D3, HSPD1P15, RP13-75G22.1, RP11-822E23.3, RP11-554D14.5, RP1-302D9.5, RP11-307N16.7, RP11-1008M1.1, RFPL4AP5, CYCSP5, CTD-2336H13.1, RP11-10F11.3, TIMM17BP1, AHCYP5, MOXD2P, RP11-68D16.1, FAM47DP, RP1-298M8.1, RP11-536P16.8, OR4D6, OR2AQ1P, RP11-313H3.1, YR211F11.2,
ZNF33CP, RP11-432M8.3, RP11-665C14.1, RP11-678G14.6, RP6-127F18.2, RPA2P2, RP11-420H19.1, OR3D1P, ASNSP6, RP11-566K19.9, RP11-216M21.9, OTOP1, CTC-535M15.1, OR6P1, KCTD9P6, IQCJ, RP11-511P7.4, CRYGC, AC011999.1, SYF2P1, RP11-701B6.1, P2RY10BP, ABC12-47043100G14.2, RP11-43A1.1, OR4D9,
RPL6P9, AC152010.1, CTD-2020P22.1, AC009313.2, RP11-218D6.3, LL0XNC01-221F2.2, TEX28, MTND5P33, TRIM60P13, MTCO1P6, CNN2P12, RP11-485O14.1, RP11-484D4.3, RPS6P12, OR13D1, RP11-763B22.11, RP11-680E19.2, DDX43P2, CTD-2342I9.1, KYNUP1, FTH1P6, CTAGE16P, RP11-807E13.2, CTD-2200P10.1, MTND4P34,
PRELID3BP6, TRIM43CP, RP5-891H21.1, AC133551.1, CTC-830E23.1, IFNA13, RP11-409C19.2, SLC9B1P2, OR7E115P, RP11-7G12.1, RP11-119H12.3, BSPH1, RP3-455H14.1, GLT6D1, PSMC1P11, OR1A2, RP11-344N17.9, RP1-321E8.4, RP11-304C12.4, OR7E37P, NF1P5, PCNAP1, GCNT1P5, PSMC1P4, ARF4P3,
AMMECR1LP1, RP11-345E19.2, RP11-23B7.4, LINC02914, RP11-93L14.1, RP11-65E10.1, OR2AS1P, FAM166AP6, GEMIN2P2, WDR95P, RP11-665E10.5, RP11-499P1.1, RAB28P4, OPALIN, RP11-560B16.5, KRT33B, OR1E3, TRIM49B, RP11-346C16.6, UBE2D3P3, TRIM51HP, IFNWP18, EEF1A1P32, AC005008.3, CICP26,
PA2G4P2, DEFB134, SPATA31D2P, CTD-2195M18.2, DUSP29, RPL7AP58, RP11-51E20.1, RP11-114G11.3, CA10, TACC1P1, RP11-517A5.6, SPINT4, AC068831.12, IFNWP9, KATNBL1P4, PGBD4P2, CRIPTOP4, RP3-510O8.3, RP11-69M1.1, OR7E15P, DDX39AP1, AC006130.4, TRAV4, RP11-85D18.1, ODF4,
RP11-572P18.2, XTBD1P3, TMPRSS11A, HNRNPA1P26, RP11-681L4.2, POM121L8P, OR2M5, PDZPH1P, RTP1, OR9K1P, CTB-52I2.3, RP11-510I21.1, RP11-395A23.1, TP53TG3F, RP11-713C19.2, CTD-2160D9.1, RP11-648M2.1, BNIP3P19, RP11-162I7.2, RP11-278L15.3, OR5D2P, RP11-407N17.2, SLC25A31, RP11-103C3.2, PDCL2P1,
LYZL4, HDAC1P2, B4GALNT2P1, BOLA3P4, SLC5A4P1, GOLGA8EP, PRSS37, RP11-424E7.6, NF1P1, MTCYBP19, CTD-3131K8.1, ACTL9, SSX11P, AC092646.1, ARL6IP1P2, NPM1P32, SPAM1, RP11-576N17.4, VN1R10P, DNAJA1P4, CCNHP1, SLC35G3, OR7E116P, MAP3K19, CNN2P2

Transcription factor: FIGLA (folliculogenesis specific bHLH transcription factor)
